# Dilazep

Organism: Homo sapiens
Source: DSigDB
Evidence: ChEMBL activity

Targets (3):
- ATAD5 (ATPase family AAA domain containing 5): Potency 16353.5 nM
- CYP3A4 (cytochrome P450 family 3 subfamily A member 4): AC50 10000.0 nM; Potency 10000.0 nM; Potency 7943.3 nM; AC50 7943.28 nM
- THPO (thrombopoietin): Potency 10000.0 nM
